microRNA set: structural molecule activity conferring elasticity (GO:0097493)
Species: Mus musculus
Database: miEAA, GO Annotations indirect mature

microRNAs (5):
mmu-miR-5107-5p mmu-miR-590-3p mmu-miR-7b-5p mmu-miR-363-5p mmu-miR-501-5p
